Organism: Homo sapiens
Source: Harmonizome dataset GWASdb SNP-Disease Associations
Set type: disease
Association: gene-disease associations by manual GWAS curation
Measurement: genetic association by data aggregation from genome-wide association and other genetic association studies

Genes (924):
SLC2A9, TSBP1, WDR1, ABCG2, BTNL2, MICA, IL33R, HLA-DRA, SLC17A1, HCG23, CLNK, PKD2, TAP2, SLC17A3, CARMIL1, ZNF518B, PRRC2A, SLC17A4, TNXB, GCKR, CFB, LPP, IL18RAP, HLA-DQA2, SLC22A11,
HLA-DQB2, AGER, HLA-DQB1, NOTCH4, SLC17A2, PBX2, HSPA1L, IL18R1, MSH5, HLA-DQA1, SLC9A4, LY6G5C, AIF1, PPT2, SLC44A4, LY6G6F, ATXN2, SLC22A12, HLA-C, C2, SLC16A9, TRIM31, SCGN, ERAP1, BLTP1,
ATF6B, ATP6V1G2-DDX39B, WHR1, INHBC, TRIM10, TRIM26, NRXN2, EGFL8, TRIM40, BAG6, HLA-DOB, APOM, SLC9A2, HLA-DPA1, RNF5, IL23R, PDZK1, SH2B3, GTF3C2, EHMT2, R3HDM2, GPSM3, IL1R1, SKIC2, TRIM38,
MUC22, PTPN2, IFT172, NFKBIE, TRIM46, RREB1, C6orf47, PPP1R11, CCR6, TRIM15, H1-2, HLA-B, ARID5B, AGBL4, IL36R, MAP4K2, HNF4G, HLF, H2AC4, ATAT1, A1CF, HFE, H3C2, MEPE, HCG18,
HLA-DPB1, EIF2B4, ZNF513, FNDC4, ETS1, PPM1G, AGPAT1, SFMBT1, PRRT1, SPP1, ZMIZ1, SNX17, NRBP1, LOC100294145, TAGAP, VARS1, PSORS1C1, H4C3, IGF1R, H2BC1, HLA-DOA, MUCL3, BRD2, H1-6, HCG26,
TRAF1, POLR1HASP, RNF115, SPRED2, OVOL1, STAT4, LY6G6C, NELFE, VARS2, GDF5, UBE2Q2, PUS10, VPS52, ZNF512, SPATA31H1, PSMB8, MAGI3, ANXA3, BAZ1B, GPANK1, TRIM39, SLC4A1AP, ENOX1, UQCC2, IP6K3,
REL, ANTXR2, UNC5C, MYO18B, PTPRD, KIF21B, CCHCR1, GPN1, ANKRD55, DOT1L, IL2RA, HLA-DMB, H4C2, GALNT18, CD247, ATP6V1G2, RELN, ASIC2, TNPO3, TBL2, PARD3B, CNTLN, MLXIPL, SF1, RSBN1,
CAST, MAGI2, KAT5, VSTM4, ARID1B, TLL1, CD160, DHX16, GLT8D1, NLGN1, YDJC, BACH2, NFKBIL1, ALDH18A1, H2AC1, BCL2L15, PSMB9, SEMA6D, NRG4, PDE2A, SYNGAP1, MMEL1, CCSER2, PYGM, FHIT,
CAMK2B, GALNTL6, BCAT1, MPV17, PVT1, BCL7B, TRIM54, MCCD1, USP3, CSNK2B, DDX39B, WWOX, CLIC1, VWA7, SLC9A9, ZBTB22, ITPR3, COL11A2, SNHG32, NCK2, ICOSLG, VPS13B, ERC2, BABAM2, CD40,
HSD17B8, LST1, MUC1, PRKAG2, AIRE, PPT1, RTKN2, GNL3, PTPN22, ICOS, PHTF1, CASTOR1, PLEK, ARHGAP31, SHMT2, CTLA4, BCAS3, UBASH3A, ATP8A1, ORC4, HCG27, CHN2, KIF5A, WDFY4, LOC100287329,
UBE2L3, POLR3C, OCA2, ANO6, C5, PADI4, MCF2L, SEC24B, ABCA13, PTBP3, COL6A4P1, CCL27, ACVR2A, TNF, NXPH4, GBA1LP, MBD5, MBP, RPL13A, AP5B1, SLC5A6, MAP3K4, FLRT1, NUDT17, PSMA4,
MACIR, AVL9, MAML2, FAM107A, SPSB1, ELMO1, ZKSCAN4, CNTFR, RBFOX1, DUS4L, JAKMIP1, CDSN, DOK6, NKAPL, CD84, COG5, HNF1A, MCTP1, ZSCAN26, PPP1R10, RNF39, INSR, RIT2, PPM1H, TIMMDC1,
REEP3, MICB, OR12D3, RAB14, TNFAIP3, GNL1, JMJD1C, CDH13, CEP89, SLC7A1, QRICH2, DENND1B, MDGA2, CLSTN2, GABBR1, NRBF2, C6orf15, DDX6, ITGA4, SLC6A11, ZNF175, PGBD1, DAXX, IRF5, CTIF,
KIRREL3, LOC401324, CPNE4, ASB15, PRKCH, PHACTR3, PDS5A, MDC1, COL2A1, PSORS1C3, RPS18, TSPAN5, ZNF302, STMN2, MOB3B, TAPBP, PAPOLA, N4BP1, PLEKHA1, SH3BP5, MFHAS1, SCN3A, FRK, ETFA, NAV3,
TCF19, RYR3, ISG20, IFI16, LOC100130458, OPCML, NRM, RCHY1, FGFR2, DKK3, SORBS2, MYOF, NTN1, ZSCAN31, TBC1D1, CEP128, CARD9, VTCN1, SLC22A7, PCM1, ZNF165, CNTN4, IL6R, BTN2A1, GRIN2A,
SAXO1, FMN1, TSHR, PRICKLE1, UBN2, PTPRT, IL11RA, SENP6, EFEMP1, GSAP, VPS45, NRG3, DNAH10, GCH1, CTNNA3, USP2, ARHGEF3, PON1, ZKSCAN8P1, CD28, SEMA6B, TRPS1, PRKN, PLEKHA7, ASTN2,
HYCC1, MAST4, CATSPER3, LOC643770, DCLRE1C, SPATA6L, SPATA31E1, AUP1, F5, BMPR2, CNTNAP4, TP63, KLHL5, HBG2, TBC1D31, LEMD2, CCDC102B, CHST11, CNDP1, AOPEP, DYNC1I1, UHRF2, HPCAL1, RNASET2, CEP43,
MLN, CFL1, CACNG4, ABLIM3, COL11A1, SLCO1C1, MALRD1, PRKCB, CDK6, CERS6, FTO, CAMK2D, DNAI1, ACER1, SPTLC3, ACAN, THSD7B, LAMA1, ADGRB3, DCDC2, NGF, TSPYL5, ENAH, MRPS31, SCN7A,
C1QTNF2, TENM2, BLK, ZBTB38, ENHO, OR2W1, RBFOX2, BAX, SPSB4, PAPOLG, PEAK1, BLM, DSCAM, TUSC3, HLCS, EIF3F, MN1, SLC48A1, TRHDE, FRAS1, ALPL, TUT7, PRKCE, SLC71A2, GSN,
PARVA, PPP1R18, OLFM3, SPCS2, TNR, NR5A2, PPP2R3C, LZTR1, LOC100505938, LOC728755, EMILIN2, MSRA, WWC1, TRAF3IP2, CALN1, ARL15, SLAIN2, HSPA14, TRIM41, TAF1B, NHERF1, CDH5, SULT2B1, CCDC91, RGMA,
NRP1, CTNND2, CES5A, CDNF, ERBB4, SPHKAP, EIF4E3, APCDD1, NACA2, ARHGAP26, EDAR, WIPF1, OSBPL2, SMIM23, HLA-F-AS1, TGFBR3, PPA2, NTMT1, LOC285819, MMP16, ADAMTS1, CDKL1, ERCC4, GNAO1, LIMS1,
ALDH1A2, BAZ1A, GNA14, RASSF8, CSF2RB, GRK5, ANAPC4, C9orf152, DACH1, SHKBP1, SEC14L5, GRIK4, SLC9A8, MPRIP, EMSY, FOXO1, ARB2A, LOC100506446, PADI2, YTHDC2, RASGRP2, TMEM135, NPAT, DEPDC5, FAM135B,
ATP10D, DNAH8, CHRND, ZNF385B, FRA10AC1, LOC100507175, LLGL1, TRPC1, GAB1, POU5F1, RERG, PTPRM, MXD3, SCML4, KAZN, CREB3L2, ZNF438, PDC, MUS81, CALCR, PALM2AKAP2, PCDH9, INF2, AMFR, PSMB2,
LOC643542, ELF5, RNF152, LY6G6D, ELOVL6, MYH13, NELL1, JAZF1, NTM, MICAL3, CDC42BPB, MARCHF8, COL28A1, CAPN7, GRAMD1B, FBN2, CNTN5, KANSL1L, TATDN3, NPAS2, EFNA5, GRIK2, MAP2K6, RIN3, SLC39A11,
TNFRSF1A, ANKRD12, GPR137B, VIT, KCNJ6, EPAS1, LAMB4, NELL2, RAB5A, FIBP, CELF2, GET1, OARD1, LRP11, COA8, WDR7, NRP2, NACC1, TGFB2, LOC100128714, PLCB1, DLG2, SGCD, LOC729506, LAMA3,
SOX5, CSN1S2AP, WDR62, ST6GAL1, PHF2, TCF12, TBC1D8, MUC21, CHGB, IL1RAP, SCCPDH, REST, KIF26B, SHISA9, KLHL3, HLA-DMA, HNF4A, CLEC2D, PID1, DGKB, DLGAP1, MACF1, BDKRB2, ADARB2, MMP20,
HM13, ZFP57, THYN1, TPTEP1, DMRTB1, ETV7, RNLS, THADA, OR8A1, ANO2, ADRA1B, TCF4, ACMSD, CLASP2, KIAA1217, SLCO1B7, MKRN2, RWDD4, PTPN1, PANK4, PEBP4, WSCD2, PPHLN1, ABR, ADAD1,
SARM1, MOG, ZNF460, ABCB1, SWAP70, GRAMD4, PTPRC, SH3BP2, KCNS3, TTC28, NHSL1, DPP10, ZSCAN23, ELL, CDH23, KCNH5, CLEC4A, MGLL, PRKG1, SLAMF6, CETP, CYFIP1, ANXA6, PTCD3, RAF1,
ATP6V1B1, ALOX5, NRG1, CSMD1, PRMT1, ATP9A, TLK1, NOX3, GRM7, ADGRE4P, NUP58, CARM1, LOC285423, PDE1B, FUT2, PLPPR5, DPY19L1P1, RNH1, DDX31, AP3D1, STPG2, TMEM232, LRP1B, FARP1, CCDC170,
MCC, PCSK2, KCMF1, RPS6KB1, JDP2, COL1A2, ZNF160, RPS6KA2, CTNNA2, TMEM97, TSPAN9, RAP1GAP2, PMP22, ATG5, ADGRL4, FOXP1, ALDH1L1, PTPRS, RAC1, LIMCH1, MACROD2, ZNF365, LOC100288974, CARD8, ALOX15,
IGSF5, FER, RCOR1, AHI1, PXT1, EPHA5, TMEM51, XYLT1, SLX4IP, TMEM178A, AQR, GAD2, COG6, LOC100505718, LTF, TMEM132C, AMBRA1, EXPH5, ADGRV1, CELF6, PAIP2B, TSNARE1, SAMD12, SPTBN1, CCDC162P,
LRRFIP1, BOLA3-DT, KCNT2, BBOX1, TBX21, GFRA1, GSDMB, LMNTD1, ZFAND4, NPAS3, MBL2, GTF3C3, IL2RB, SIGLEC6, TPH2, LINGO2, PSAT1, LHFPL6, LRRTM4, FNDC1, ZNF516, CPVL, LOC285889, OLFM4, ABTB3,
ZNF608, CACHD1, PRKCA, PITRM1, CACNA2D3, EYA4, LARGE1, PLA2G4E, ARHGAP8, NAALADL2, SGF29, C8orf34, CAMK1D, PCID2, UPF2, ISM1, BRI3BP, WARS2, LINC00578, LINC01121, IL20RA, OR51A7, SMCO4, SEMA5A, DAB1,
AUTS2, GOSR1, CDKAL1, COL14A1, TNFRSF1B, PRKCZ, FABP6, NTRK2, EFCAB11, METAP1D, CDK14, PROX1-AS1, GLRA3, ARHGAP44, ASIC5, EXT1, TACC2, PDGFD, SCHIP1, PLD5, CYP4F8, TRIOBP, ROBO2, FGF1, CCDC148,
CNTN6, ADGRL2, MCUB, ELK3, ITK, PKM, CNBD1, CRMP1, HIVEP3, RAE1, MEG8, FCRLA, GPR37L1, IQCJ, IQCJ-SCHIP1, TPST2, SYT6, LOC730102, ASB13, PHLDB2, MCF2L2, ALKBH8, ANK2, GRM8, SLC24A4,
NOL10, ZNRF3, SH3YL1, GOLIM4, TMEM176A, REC114, PDSS2, LRRC69, NUP93, TEC, PDZD2, GPR176, SLC6A1, AKNA, TVP23C, KLHL28, ROR2, TLCD3A, OBSCN, CHFR, LOC283299, MYO9A, FAM167A, ENPP6, MAMDC2,
TNN, NOS1AP, ENPP2, FMN2, LMX1A, PARP6, NFIA, CSF1R, CUL5, N4BP2, ADAM19, AGBL1, KCNA2, GIGYF2, CLDN10, OR51B6, BPGM, SMC5, RRAGD, PLCXD2, ABHD10, ARHGAP25, SLC26A7, PDE1C

Gene list: bone inflammation disease
A bone disease that results_in inflammation of the located_in bone. (Human Disease Ontology, DOID_3342)
Link: http://jjwanglab.org/gwasdb/gwasdb2/gwasdb2/go_trait/DOID:3342
